Organism: Mus musculus
Source: MSigDB 2026.2.Mm, Mammalian Phenotype Ontology

Members (148):
Abca2, Abhd13, Actr5, Adcyap1, Adora1, Adra1b, Ankle2, Ap4e1, Apoe, Arih1, Arx, Atp1a3, Atp9a, Atpaf1, AU040320, C7, Cacna1b, Cacna1g, Cacng8, Calm1, Cdh18, Cdkal1, Chrna4, Ckb, Clock,
Cnih2, Cnksr2, Cnr1, Cntnap2, Cox4i1, Csnk1g1, Cyp4b1, Dbn1, Ddx24, Depdc1a, Disc1, Drd1, Drd3, Dytn, Eif2a, Eif4a2, Epb41l1, Ephb1, Ephb2, Erc2, Exoc1, Eya3, Fam120a, Fmr1, Focad,
Fosb, Foxd4, Foxe3, Frmd3, Gabra1, Gabrb2, Garem2, Gatad2b, Gpr153, Gpr88, Gria1, Grin1, Gtpbp2, Haao, Hdgfl3, Hnrnpc, Htr5a, Htt, Igsf9b, Il21r, Ipo7, Iqsec2, Itsn2, Kcna6, Kcnb1,
Kcnj6, Kcnq3, Kif3b, Kmo, Lcorl, Lrit3, Lrrtm1, Lsamp, Map6, Mon1a, Mylip, Neurod2, Nlgn3, Npas3, Nr2f1, Nrg3, Opalin, Ophn1, P2rx5, Pdcd6ip, Pde1b, Pde4b, Pfn2, Pigk, Pip5k1c,
Pkd2l2, Pla2g6, Plxna4, Ppfia3, Ppp1r9b, Ppp4r2, Prrt1, Prss2, Ptchd1, Ptprf, Rab11fip4, Rhoq, Rimklb, Rimoc1, S100a1, Satb1, Sh3kbp1, Shisa7, Sipa1l1, Slc1a1, Slc25a1, Slc5a5, Slc6a3, Slc6a7, Slitrk2,
Snx14, Srbd1, St8sia2, Stx16, Stxbp1, Tanc2, Tbc1d30, Tbx22, Tmem14a, Tmem216, Tmem240, Tmem67, Tmod2, Tppp, Trim66, Tspan7, Vgf, Vldlr, Wdr45, Ykt6, Zfp280c, Zfp503, Zhx3

Gene list: MP_INCREASED_EXPLORATION_IN_NEW_ENVIRONMENT
greater amount of time spent investigating new location
Exact source: MP:0001415
